# Thionordiazepam

Organism: Homo sapiens
Source: Probes & Drugs

Targets (8):
- NPSR1 (neuropeptide S receptor 1): biochemical pActivity 4.9
- RORC (RAR related orphan receptor C): biochemical pActivity 5.45
- FTL (ferritin light chain): biochemical pActivity 4.3
- ALDH1A1 (aldehyde dehydrogenase 1 family member A1): biochemical pActivity 4.42
- CHRM1 (cholinergic receptor muscarinic 1): biochemical pActivity 6.75
- HTT (huntingtin): biochemical pActivity 4.5
- PKM (pyruvate kinase M1/2): biochemical pActivity 7.0
- NLRP3 (NLR family pyrin domain containing 3): biochemical pActivity 6.92
